# il17f

Organism: Homo sapiens
Source: Harmonizome dataset GeneRIF Biological Term Annotations
Set type: biological term
Association: gene-biological term associations from literature-supported statements describing functions of genes
Measurement: association by literature curation

interleukin 17F. The protein encoded by this gene is a cytokine that shares sequence similarity with IL17. This cytokine is expressed by activated T cells, and has been shown to stimulate the production of several other cytokines, including IL6, IL8, and CSF2/GM_CSF. This cytokine is also found to inhibit the angiogenesis of endothelial cells and induce endothelial cells to produce IL2, TGFB1/TGFB, and monocyte chemoattractant protein-1. [provided by RefSeq, Jul 2008] (NCBI Entrez Gene Database, 112744)

Genes (26):
CREB1 CREM CSF2 CXCL8 ENTPD1 IL11 IL17A IL17B IL17F IL17RA IL17RC IL1B IL21 IL22 IL23R IL27 IL7 MAPK1 MAPK3 MIF PIGF RPS6KA5 TCF7 TNF TRAF3IP2
VEGFA
